Organism: Homo sapiens
Source: miEAA, NPInter mature

microRNAs (4):
- hsa-miR-6893-3p
- hsa-miR-370-3p
- hsa-miR-331-3p
- hsa-miR-1249-3p

microRNA set: STON1
